# PPP2R4

Organism: Homo sapiens
Source: miEAA, NPInter mature

microRNAs (25):
hsa-miR-1225-3p, hsa-miR-125a-3p, hsa-miR-125b-1-3p, hsa-miR-150-3p, hsa-miR-185-3p, hsa-miR-205-3p, hsa-miR-222-3p, hsa-miR-24-2-5p, hsa-miR-296-3p, hsa-miR-30a-3p, hsa-miR-30b-3p, hsa-miR-30c-1-3p, hsa-miR-30d-3p, hsa-miR-30e-3p, hsa-miR-3153, hsa-miR-3155a, hsa-miR-3162-5p, hsa-miR-326, hsa-miR-409-3p, hsa-miR-4306, hsa-miR-4319, hsa-miR-484, hsa-miR-488-3p, hsa-miR-548v, hsa-miR-92b-3p
